Organism: Homo sapiens
Source: Alliance of Genome Resources disease annotations
Evidence codes: IEP expression pattern

Associated genes (2):
- CDK4 (cyclin dependent kinase 4): marker, IEP PMID:29149451
- CDK6 (cyclin dependent kinase 6): marker, IEP PMID:29149451

Disease: non-functioning pancreatic endocrine tumor
Identifier: DOID:7698
Synonyms: Non-functioning endocrine pancreatic tumors
Parent terms: is a pancreatic cancer; is a islet cell tumor
